Organism: Homo sapiens
Source: Enrichr library Rare Diseases GeneRIF ARCHS4 Predictions
Set type: genes associated with a disease
Resource: https://www.ncbi.nlm.nih.gov/gene/about-generif

Genes (200):
ALDH7A1, ARHGAP11A, ASB3, ASPM, ATAD5, ATXN3, AURKB, BARD1, BIRC5, BLM, BRCA1, BRCA2, BUB1, BUB1B, C18orf54, CBX5, CCDC14, CCNA2, CCNB1, CCNB2, CCNF, CCNG1, CCT3, CCT4, CCT5,
CCT6A, CCT8, CDC25A, CDC25C, CDC6, CDCA2, CDK1, CENPE, CENPF, CENPH, CENPK, CENPN, CENPU, CHEK1, CIP2A, CKAP2, CKAP2L, CKAP5, CLSPN, CMSS1, CSE1L, CTPS1, DEPDC1, DEPDC1B, DHFR,
DIAPH3, DTL, ECT2, EIF2S3, EIF4E, ENAH, ESCO2, EXO1, EZH2, FAM111B, FAM241A, FANCD2, FBXO5, FEN1, FIRRM, FRK, FSHR, FZD7, G2E3, G3BP1, GADL1, GART, GINS1, GINS2, GMNN,
GMPS, H2AZ1, HACD3, HAUS6, HEATR1, HELLS, HJURP, HMGB1, HNRNPA1, HSPD1, IARS1, IGF2BP1, ILF2, INHBB, INTU, IPO5, IQGAP3, KIF11, KIF14, KIF15, KIF20A, KIF20B, KIF23, KIF2C, KIF4A,
KLHL23, KNTC1, KPNA2, LARS1, LDHB, MAD2L1, MCM10, MCM3, MCM4, MCM7, MCM8, MELK, MID1, MMS22L, MND1, MSH2, MTHFD1, NAA15, NAE1, NASP, NCAPG, NCAPG2, NCAPH, NDC1, NONO,
NOPCHAP1, NPM1, NR6A1, NUF2, NUP107, NUP155, NUP205, NUP43, NUSAP1, PAICS, PARP1, PARPBP, PBK, PCLAF, PCNA, PFAS, PLK4, POLA1, PPAT, PRC1, PRKDC, PRPF40A, QSER1, RAD51AP1, RAD54B,
RAD54L, RAN, RBBP4, RBMX, RFC3, RFC4, RFC5, RIF1, RPAP2, RRM1, RRM2, SALL4, SGO1, SKA1, SKA3, SKP2, SLC16A1, SMAD2, SMC2, SMC3, SMC4, SPAG5, SPC24, SRSF10, SRSF3,
SSB, STIL, SUPT16H, TET1, TFAM, TICRR, TIMELESS, TMEM97, TMPO, TMTC3, TOP2A, TPX2, TSPAN6, TTK, TUBA1B, UBA2, UBE2T, VRK1, WDHD1, WDR3, XPO1, XRCC2, XRCC5, ZWILCH, ZWINT

Gene set: VACTERL association
